# Glucocorticoid deficiency with achalasia

Organism: Homo sapiens
Source: DisGeNET, all sources
Class: Disease or Syndrome

Score 0.3 or more (3):
- AAAS (aladin WD repeat nucleoporin)
- GMPPA (GDP-mannose pyrophosphorylase A)
- TRAPPC11 (trafficking protein particle complex subunit 11)

Score 0.1 to 0.3 (1):
POMC

Score below 0.1, mostly text-mined (13):
- MC2R (melanocortin 2 receptor)
- MRAP (melanocortin 2 receptor accessory protein)
- FTH1 (ferritin heavy chain 1)
- NR5A1 (nuclear receptor subfamily 5 group A member 1)
- GH1 (growth hormone 1)
- AGFG2 (ArfGAP with FG repeats 2)
- IGFALS (insulin like growth factor binding protein acid labile subunit)
- SMARCD1 (SWI/SNF related BAF chromatin remodeling complex subunit D1)
- SOD1 (superoxide dismutase 1)
- TSHR (thyroid stimulating hormone receptor)
- SGPL1 (sphingosine-1-phosphate lyase 1)
- PACC1 (proton activated chloride channel 1)
- RGPD2 (RANBP2 like and GRIP domain containing 2)

UMLS: C0271742
